L-aspartate catabolic process
Danio rerio, Gene Ontology annotations

The chemical reactions and pathways resulting in the breakdown of L-aspartate.

Identifier: GO:0006533
Synonyms: aspartate breakdown; aspartate catabolism; aspartate degradation
Parent terms: is a aspartate metabolic process; is a amino acid catabolic process; is a dicarboxylic acid catabolic process; is a proteinogenic amino acid catabolic process
Aspect: biological process
Evidence codes: IBA biological aspect of ancestor

Genes annotated directly (1):
- got2a (glutamic-oxaloacetic transaminase 2a, mitochondrial): involved in, IBA
